Organism: Homo sapiens
Source: Harmonizome dataset NURSA Protein-Protein Interactions
Set type: interacting protein
Association: protein-protein associations by co-occurrence of proteins in complexes recovered using IP-MS
Measurement: protein complex by immuno-precipitation followed by mass spectrometry

Genes (3):
DNAH5 SLC46A3 RNH1

Gene set: KIF2A
kinesin heavy chain member 2A. The protein encoded by this gene is a plus end-directed motor required for normal mitotic progression. The encoded protein is required for normal spindle activity during mitosis and is necessary for normal brain development. Several transcript variants encoding different isoforms have been found for this gene. [provided by RefSeq, Sep 2011] (NCBI Entrez Gene Database, 3796)
Link: http://www.ncbi.nlm.nih.gov/gene/3796
